# regulation of protein secretion

Organism: Homo sapiens
Source: Harmonizome dataset GO Biological Process Annotations 2015
Set type: biological process

Any process that modulates the frequency, rate or extent of the controlled release of a protein from a cell. (Gene Ontology, GO_0050708)

Genes (338):
IFNA2, ABL2, CHRM3, ANXA4, PTGER4, FOXA2, SAA1, TLR5, CCL19, PPARD, FOXP1, SOX4, CD14, SYT5, IL26, TNF, TNFRSF14, STXBP4, CACNA1C, BMP8A, PRKCZ, SIRT4, C5AR2, RSAD2, EPHA5,
BANK1, KCNS3, IRS2, SFRP1, MTNR1B, MCU, TLR6, C2CD2L, SYK, CD274, GJA5, IL13, ABL1, CSF1R, FFAR1, IL10, SLC16A1, IQGAP1, PRKAR2B, F2RL1, LRRC32, MIF, PPIA, IL36RN, SPCS1,
TLR10, SERP1, RGCC, RAB11FIP5, BMP6, GAS6, GLUL, AKAP5, TEK, FFAR2, CACNA1E, PPID, UQCC2, BAD, TGFB2, ARRB1, STX1A, BTN2A2, NR1H2, SLC25A6, SREBF1, CPT1A, SYBU, CD2, DNAJC1,
G6PC2, AGTR2, CACNA2D2, RFX6, SERGEF, FCN1, SLC30A8, CRTAM, MYO18A, APOA2, P2RX7, ALOX15B, ZNF384, TRH, JAK2, NOD2, NLRP12, LYN, GLP1R, XBP1, NLRP2, RHBDF2, TLR2, BLK, RHBDF1,
PDX1, DRD3, VAMP3, PDE3B, F2R, CARMIL2, SPCS2, PPP3CB, PFKFB2, PLA2G1B, HCAR2, SLC2A1, PER2, LRP5, CLEC4E, PRKACG, STXBP1, ISL1, TCF7L2, NR1H3, BRSK2, IL1B, ITPR1, NKX6-1, ACVR1C,
TRAF2, HIF1A, LILRB1, MYRIP, PHPT1, GPR68, OPRM1, KRT20, KCNJ11, HYAL2, TLR1, CADM1, OR51E2, C1QTNF12, GHRL, ANXA1, CHIA, SLC2A2, CD34, TGFB1, PRKCA, INHBB, HMGCR, CARTPT, IL1A,
MIDN, FFAR4, SNAP25, ADRB1, TNFRSF21, CCR7, WNT5A, DNM1L, GCK, TLR9, GIP, GCG, IL33R, LEP, VTCN1, PPP3CA, KCNC2, IL5, IL6, KCNB1, RAB11FIP1, NR1D1, ANGPT1, PRKN, TRAF6,
SSTR5, ANKRD1, NLRP10, SPCS3, SIDT2, AIM2, PCK2, AACS, NEUROD1, ITPR3, FGB, MARCKS, PTPN11, SRI, PFKM, SSC5D, VEGFC, TRIM16, CD276, SRGN, GJA1, NRXN1, DPH3, GLUD1, SYTL4,
RAPGEF3, RPH3AL, PFKL, CLTRN, TLR8, NOS2, FAM3D, PYCARD, GIPR, CD40LG, ANG, GOLPH3L, VAMP2, ARFIP1, PANX1, PSMD9, TWIST1, IFNAR1, CARD8, SEC24A, GPLD1, HLA-E, SCAMP5, SYT7, NLRP3,
OGA, DRD4, KCNG2, GPAM, PRKAR2A, RAP1A, UTS2, IRS1, PRKAR1A, SEC11C, SYT9, IL2, CCL5, KCNA5, TGFB3, IRF3, CD58, SRC, RHBDD3, CDK16, GHSR, PDE8B, FOXP3, RABGEF1, PRKACB,
DRD2, ITPR2, HNF4A, PCSK1, PRKACA, ADRA2A, NR0B2, ADRA2C, P3H1, TARDBP, C1QTNF3, INS, CCL3, FGA, ATG5, TNFSF4, ERP29, REST, PRKAR1B, UCN3, ADAM8, CD38, SLC25A5, CIDEA, CACNA1D,
CASP1, RAPGEF4, TNFSF15, TFAP2B, FKBP1B, STXBP5L, CD40, OXCT1, SSTR3, EFNA5, PIM3, TLR4, CLEC5A, CLEC9A, SLC8B1, PRKCE, DOC2B, ABCC8, CRP, RBP4, TRIM27, SEC11A, RFX3, GLMN, NPFF,
IL33, GOLPH3, FGG, STX4, PLA2G6, IFNG, PIK3C3, LGR4, BMAL1, KCNN4, NDUFAF2, CRH, HTR2B, RAB11FIP3, TNFRSF9, ADAM9, GPER1, SLC25A4, IL4R, CASP5, C5, FGR, CAPN10, PYDC1, TNFRSF4,
PAEP, ENSA, APOA1, CLEC6A, UCP2, ACHE, NLRP1, CNR1, CLOCK, NLGN2, HADH, GATA3, CACNA1A

Link: http://amigo.geneontology.org/amigo/term/GO:0050708
